Curated gene-disease associations, DisGeNET
Organism: Homo sapiens
Each line gives the genes, then the name.

TRPV1 -> Heartburn
HSPA1A -> Heat Stress Disorders
MYH8 -> Hecht syndrome (disorder)
HBA1, HBA2, HBB -> Heinz Body Anemias
HIF1A, NDRG1 -> Hemangioblastoma
KRIT1, CCM2 -> Hemangioma, Cavernous, Central Nervous System
S100B -> Hematoma
PLAT -> Hematoma, Epidural, Spinal
PLAT -> Hematoma, Subdural
F7 -> Hematoma, Subdural, Acute
HMOX1 -> Heme Oxygenase 1 Deficiency
POMC -> Hemifacial Paralysis
BCHE, PLAT -> Hemiparesis
CGA -> Hemiplegia
CGA -> Hemiplegia, Crossed
CGA -> Hemiplegia, Flaccid
CGA -> Hemiplegia, Infantile
CGA -> Hemiplegia, Post-Ictal
CGA -> Hemiplegia, Spastic
CGA -> Hemiplegia, Transient
CACNA1A -> Hemiplegic migraine, familial type 1
HBA1 -> Hemoglobin Bart's hydrops syndrome
HBB -> Hemoglobin C Disease
HBB -> Hemoglobin D disease
HBB -> Hemoglobin E disease
HBB -> Hemoglobin E/beta thalassemia disease
HBA1, HBA2 -> Hemoglobin H Disease
HBA1, HBA2, HBB -> Hemoglobin M Disease
HBB -> Hemoglobinopathies
PIGA, PIGT -> Hemoglobinuria, Paroxysmal
HK1 -> Hemolytic anemia due to hexokinase deficiency
PLAT, PTGS2 -> Hemopericardium
HPLH1, HAVCR2 -> Hemophagocytic Lymphohistiocytosis, Familial, 1
HAVCR2 -> Hemophagocytic Syndrome
STX11 -> Hemophagocytic lymphohistiocytosis, familial, 4
F8, F9 -> Hemophilia A
F9 -> Hemophilia B
F7, GNAS, TBXA2R -> Hemorrhagic Disorders
COL4A3, MYH9 -> Hemorrhagic hereditary nephritis
PON1 -> Hemorrhoids
